Organism: Homo sapiens
Source: Probes & Drugs

Targets (4):
- RORC (RAR related orphan receptor C): biochemical pActivity 4.45
- TAS1R1 (taste 1 receptor member 1): biochemical pActivity 5.43
- TAS1R2 (taste 1 receptor member 2): cellular pActivity 5.43
- TAS1R3 (taste 1 receptor member 3): biochemical pActivity 5.43

Compound: PD217080
